positive regulation of adenylate cyclase-activating G protein-coupled receptor signaling pathway (GO:0106071)
Homo sapiens, miEAA, GO Annotations indirect mature

microRNAs (41):
- hsa-let-7b-5p
- hsa-let-7c-5p
- hsa-miR-1268a
- hsa-miR-1268b
- hsa-miR-142-3p
- hsa-miR-149-5p
- hsa-miR-150-5p
- hsa-miR-17-3p
- hsa-miR-193b-3p
- hsa-miR-1976
- hsa-miR-203a-3p
- hsa-miR-21-5p
- hsa-miR-214-5p
- hsa-miR-218-5p
- hsa-miR-24-3p
- hsa-miR-3652
- hsa-miR-371b-5p
- hsa-miR-375-3p
- hsa-miR-4284
- hsa-miR-4430
- hsa-miR-4486
- hsa-miR-4505
- hsa-miR-4722-3p
- hsa-miR-505-3p
- hsa-miR-5193
- hsa-miR-5196-3p
- hsa-miR-5787
- hsa-miR-585-3p
- hsa-miR-647
- hsa-miR-6514-3p
- hsa-miR-660-3p
- hsa-miR-6727-3p
- hsa-miR-6747-3p
- hsa-miR-6811-3p
- hsa-miR-6821-5p
- hsa-miR-6828-5p
- hsa-miR-6842-3p
- hsa-miR-6847-3p
- hsa-miR-744-5p
- hsa-miR-7977
- hsa-miR-92a-3p
